Organism: Homo sapiens
Source: Harmonizome dataset GO Biological Process Annotations 2023
Set type: biological process
Association: gene-biological process associations from curated gene annotations
Measurement: association by literature curation

Genes (14):
- CLTA (clathrin light chain A)
- NSG2 (neuronal vesicle trafficking associated 2)
- CALY (calcyon neuron specific vesicular protein)
- CLTC (clathrin heavy chain)
- GAK (cyclin G associated kinase)
- PIK3C2A (phosphatidylinositol-4-phosphate 3-kinase catalytic subunit type 2 alpha)
- FCHO2 (FCH and mu domain containing endocytic adaptor 2)
- HIP1R (huntingtin interacting protein 1 related)
- FCHO1 (FCH and mu domain containing endocytic adaptor 1)
- AP2S1 (adaptor related protein complex 2 subunit sigma 1)
- HIP1 (huntingtin interacting protein 1)
- NSG1 (neuronal vesicle trafficking associated 1)
- EPS15 (epidermal growth factor receptor pathway substrate 15)
- PICALM (phosphatidylinositol binding clathrin assembly protein)

Gene list: clathrin coat assembly
The process that results in the assembly of clathrin triskelia into the ordered structure known as a clathrin cage. (Gene Ontology, GO_0048268)
Link: http://amigo.geneontology.org/amigo/term/GO_0048268
